Organism: Homo sapiens
Source: Enrichr library ARCHS4 TFs Coexp
Set type: genes whose expression correlates most with the named gene across public RNA-seq samples
Resource: http://amp.pharm.mssm.edu/archs4

Genes (299):
ABCA3, ABCA8, ABL1, ACACB, ACADVL, ADAMTS1, ADAMTS2, ADAMTSL1, ADCYAP1R1, ADD1, ADGRA2, ADGRF5, ADH1B, AEBP1, AFAP1, ALDH2, AMOTL1, AMOTL2, ANGPTL2, ANTXR1, ANXA6, AOC3, AQP1, AQP7, ARHGAP31,
ARHGEF17, ARHGEF40, ATN1, ATP10A, ATP13A4, ATP2B4, B3GNT9, BCAN, BCAR1, BGN, BMP1, BOK, C1QTNF1, C1QTNF5, C1R, C1S, C4BPA, CALCOCO1, CASKIN2, CAV1, CAV2, CAVIN1, CCDC80, CD151, CD248,
CD81, CDC42BPB, CDC42EP1, CDC42EP4, CENPB, CHPF, CHRDL1, CHST3, CKAP4, CLEC3B, CLIC5, CLMP, CNOT12, COL12A1, COL16A1, COL1A2, COL4A2, COL4A3, COL4A4, COL5A1, COL6A1, COL6A2, COL6A3, COPZ2, CPTP,
CRIM1, CRTAP, CRYAB, CTD-2182N23.1, CTIF, CTSF, CUEDC1, CYB5R3, CYBRD1, CYTH3, DAAM2, DAB2IP, DAPK3, DDR2, DLC1, DMPK, EFEMP2, EHD2, ELN, EMILIN1, ENG, EPAS1, EXT1, FAM47E-STBD1, FBLN2,
FBLN5, FBN1, FERMT2, FHL1, FKBP10, FLNC, FMO2, FMOD, FN1, FOXE1, FSTL1, FSTL3, FXYD1, FYCO1, FZD4, GAS6, GPC1, GPD1, GPIHBP1, GREM1, H6PD, HDLBP, HEG1, HSPA12B, HSPB2-C11orf52,
HSPB6, HSPB7, HSPB8, HTRA1, IGFBP4, IGFBP7, IL33, IL6ST, IRS1, ISLR, ITGA7, ITGB5, ITGBL1, JCAD, KANK2, KIF13A, KIF1C, KIRREL1, KLF15, KLF9, LAMA2, LAMA4, LAMB2, LAMC1, LDHD,
LIFR, LMO7, LOX, LOXL1, LOXL2, LPL, LRIG1, LRP1, LRRC15, LRRC32, LTBP2, LTBP3, LTBP4, LZTS2, MAP3K6, MAP4, MAP7D1, MARVELD1, MEGF6, MFAP4, MGLL, MMP2, MPRIP, MRAS, MRC2,
MRGPRF, MTSS2, MXD4, MXRA7, MXRA8, MYL9, MYO1C, NACC2, NBL1, NCOR2, NDNF, NDST1, NFATC4, NFE2L1, NFIC, NFIX, NHERF2, NID1, NPR1, NUCB1, OBSL1, OLIG1, OLIG2, P3H3, PALLD,
PALM2AKAP2, PALMD, PAMR1, PARVA, PCDHGB5, PCDHGC3, PCOLCE, PCOLCE2, PDGFRB, PHLDA3, PHLDB1, PLIN1, PLPP3, PNPLA2, PODN, PRELP, PRKACA, PRRX1, PRRX2, PTPN21, PTPRB, PTPRM, PXDC1, PXDN, RAMP3,
RAPGEF3, RCN3, RETSAT, RHOB, RHOQ, RPS6KA2, RRAS, SAMD4A, SASH1, SCARA3, SCARA5, SCARB2, SCARF2, SELENON, SERPING1, SERPINH1, SGCD, SH3D19, SH3PXD2A, SHISA4, SIK2, SLC12A4, SLC26A7, SLIT3, SMAD6,
SMO, SMOC1, SMOC2, SMTN, SNED1, SNTA1, SNX21, SNX33, SOD3, SORBS1, SORBS3, SOX8, SPARC, SPEG, SPTBN1, STBD1, SVIL, SYDE1, SYNPO, TAGLN, TAOK2, TBX3, TEAD1, TGFBR2, TIMP2,
TMEM100, TMT1A, TNS1, TNXB, TOM1L2, TPM1, TPM2, TPO, TRAM2, TRIM8, TSPAN4, TSPAN9, TWIST2, VASN, VEGFB, VEGFC, YAP1, ZBTB4, ZBTB47, ZC3H7B, ZCCHC24, ZHX3, ZNF358, ZNF853

Set: ATOH8 human tf ARCHS4 coexpression
